Organism: Homo sapiens
Source: Enrichr library Rare Diseases AutoRIF ARCHS4 Predictions
Set type: genes associated with a disease
Resource: https://amp.pharm.mssm.edu/geneshot/

Genes (200):
ABCA2 ABCD1 ABHD12 ABR ACAP3 ACP2 ADAM11 ADGRB2 ADORA1 AGAP3 AHCYL1 AK5 AP1B1 AP2M1 AP3D1 APH1A APLP1 APLP2 APOE ARF3 ARHGEF11 ARHGEF2 ARHGEF25 ARL8A ASPNAT
ATN1 ATP1A1 ATP6AP1 ATP6V0C ATXN7L3 BCL2L2 BRSK1 BSG CALM3 CAPNS1 CARNS1 CD81 CDC42BPB CDK18 CENPB CERCAM CHADL CHMP4B CLCN7 CLIP2 CLPTM1 CNP CNTNAP1 CTSB CTSD
CTSZ CYFIP1 DAAM2 DAGLA DBNDD2 DCTN1 DLG4 DNAJB2 DNAJC5 DNAJC6 DNM1 EPB41L3 ERMN FA2H FAIM2 FAM168A FAM168B FAM20C FBXL19 FGF1 FMNL2 GAA GANAB GAS7 GDI1
GIT1 GLUD1 GNB1 GNL1 GPR37 GPRC5B GRINA GRN HAPLN2 HCN2 IGSF8 INF2 ITPK1 KCNJ10 KCNJ9 KHSRP KIAA0930 KIF1A KLC2 LAMP1 LGI3 LMTK1 LSS LYNX1 MAFG
MAG MAN2B1 MAP1A MAP6D1 MAPK8IP1 MBP MEGF8 MGAT1 MINK1 MOBP MOG MTCH1 MTSS2 MTURN MYRF NACC1 NACC2 NAGLU NCDN NCS1 NDRG2 NDST1 NELFB NOMO1 NOMO2
NUCB1 OGFR OPALIN PAQR6 PCDHGC3 PDXK PFKFB3 PI4KA PIP5K1C PKM PLD3 PLEKHB1 PLEKHM2 PLP1 PLXNB3 PNPLA6 PPIF PPP3R1 PRKAR1B PRNP PRPF19 PRR18 PRRC2A PSAP PTGDS
PTPA RAB35 RAB5C RAB7B RALGDS RAPGEF5 S100B SBF1 SCAF1 SDF4 SEC61A1 SENP3 SEPTIN4 SEPTIN8 SIRPA SLC25A23 SLC39A7 SLC4A2 SMG5 SORT1 SPHK1 SPTAN1 SPTBN4 SQSTM1 SRC
SREBF2 TAOK2 TBC1D9B TEF TFE3 THRA TJP2 TMEM151A TMEM235 TMEM63B TNPO2 TNS3 TOLLIP TP53INP2 TPCN1 TPPP TTYH2 TTYH3 UPF1 USF2 USP5 WBP2 YWHAG ZC3H7B ZCCHC24

Gene set: Pelizaeus-Merzbacher disease
